PMC7912776 F1
Homo sapiens, Enrichr library PFOCR Pathways 2023

Study: PMC7912776
Set type: genes read from a pathway figure of a published paper
Resource: https://pfocr.wikipathways.org/

Genes (15):
MTOR TSC1 PDK1 INSR IGF1R TSC2 RHEB LRP5 MAK LRP6 GSK3B GRB2 IGF1 TBC1D7 IRS1
